# PMC10262980-NIHMS1793749-supplement-22.pdf-3-ABL1 ABL1

Organism: Homo sapiens
Source: Enrichr library Rummagene kinases
Set type: gene sets mined from supplementary tables of open-access papers
Resource: https://rummagene.com/

Genes (21):
AKT2, AKT1, ALOX12B, BAP1, ALK, AKT3, ATM, APC, ASXL1, ACVR1B, ARID1A, ARAF, AXIN1, ATR, AURKA, AXL, ATRX, AURKB, AMER1, ARFRP1, AR

Study: PMC10262980
